Organism: Homo sapiens
Source: ChEA3 tissue library, skin
Content: genes co-expressed with the factor in samples of this tissue

Co-expressed genes (300):
OR7D2, CCL16, MOGAT3, MAP3K15, USHBP1, IDO2, SIGLEC10, SULT1C2, DDX25, RP11-507M3.1, IMPG2, MOBP, LRRC74B, KB-1980E6.2, PDE4C, ZNF554, CCDC27, PLEKHD1, TMEM191C, ZNF774, FER1L5, RP1-34L19.1, SPIRE2, RP5-859M6.1, RP11-111M22.2,
CDH7, RNFT2, MYH7B, GSG1, CTB-134H23.3, SLC36A2, SLC13A5, PRORSD1P, RP11-15G8.1, C6orf141, GP2, ACSL6, FFAR2, TRIM73, XKR4, CCNB3P1, HCAR1, TAT, AC074141.3, CNR2, IAPP, PTGES3L, PKD2L2, RP4-701O16.5, HRG,
BCL2L14, UPB1, UNC13C, PDE11A, SLC29A4, ZBTB8B, PPP1R27, RSKR, CTC-543D15.1, NEK5, NANOGNB, GIMAP1, ZNF713, CA5A, DRAXIN, COX6B2, TMEM130, AICDA, MS4A10, ZNF891, GPR83, U2AF1L4, CRPPA, FN3K, KLHL30,
GPR37L1, CFAP74, CNDP1, H2BC26, LRRC2, RIMS2, EFCAB11, RPLP0P2, SLC3A1, FRRS1L, MARCKSL1P2, RP11-229P13.2, NPFFR1, ZBTB8A, FCAR, NLRP12, KHDRBS2, OR51E2, NKAP, HIF3A, PSPN, TPH1, C9orf85, OAZ3, SSTR2,
PRR19, HAMP, CDC20B, TCF23, PTCHD1, RNF157, RPL21P135, TIPE1, ZNF556, RP11-44F14.1, RP5-1000K24.2, RP11-347C12.3, CTRC, CACNA1D, LLNLF-187D8.1, MYT1L, SLC60A2P1, CROCCP3, RBM20, DGKB, CCDC198, EEF1DP6, CEACAM22P, ABHD1, SLC35E2A,
RP11-703I16.3, CYP1A2, BCL2L15, HYKK, DYNC2LI1, SLC26A8, LILRA2, RP11-214K3.25, AGXT, KIR3DX1, SLC26A4, RP11-484L7.1, FAM74A4, MEIOC, NCMAP, FSCN1P1, ZNF397, ZNF383, SAG, RP11-566K19.12, AC110926.4, ZNF320, RP11-586D19.1, SVOP, KCNMB1,
ZNF570, YWHAQP5, CRX, RP11-44M6.3, PCDHB1, CIBAR1P2, CYP3A43, ZNF321P, BEND2, RP11-307A17.2, CLNK, AS3MT, CHN2, ATP1A4, MEFV, PPP5D1P, AP006285.1, AP006285.2, ZNF382, ZNF90P1, C5AR2, MORN3, RP11-354K4.1, ZNF492, ANKRD62,
GHR, WNT9B, PDCD6IPP2, MRPS17P1, ADGRD2, ANKS4B, HDIP1, AC073065.3, CTD-2026D20.3, TFAP4, CTD-2521M24.4, ZDHHC15, ASB18, ART4, CFAP221, TMEM78, SCIMP, TERB1, ZNF829, TMEM213, FFAR4, ICOSLG, KB-226F1.4, LGSN, STK31,
KIF6, CFAP97D1, PRR27, ZNF665, FAM186A, TRIM72, SPIB, SV2C, ACBD7, MGAT4C, ZDHHC24, KLHL33, ADH4, GEMIN6, FAM9C, CHRNA7, MPLKIP, RPS6P20, ADAM29, TLCD2, GDPGP1, TOGARAM2, AC016712.1, RP11-1016B18.1, WBP2NL,
ST18, CCDC62, AC156455.2, SULT2A1, NUGGC, WDR31, DYNAP, PLCE1, NPAS3, TPTE2P2, SLC28A2, ZNF527, TRIM58, CTCFL, RP5-827C21.1, LDHAL6CP, CFAP92, POU5F1B, ZNF785, CTC-281F24.3, RP11-169L17.3, CHST6, TP53TG3E, CFAP68, ABCC13,
TLR10, KCNK3, AKNAD1, CD300LG, C8orf44, F2RL3, SPMIP5, TMPRSS11BNL, GPALPP1, CRB1, RPL12P4, ZNF766, VSIG1, LINC03042, RP11-624J6.2, PLD6, STRC, ZNF716, TSLIG3C, RP11-77H9.1, SLC52A1, CDH12, KCNA7, ZIM3, IYD,
SYT5, SCN3B, TECRL, ABHD18, ZC3H8, MTFMT, FAM221A, TMC2, GTF2IP7, MSANTD1, ZNF169, STMND1, ZYG11A, RP11-58E21.1, RBFOX3, CATSPERG, CDKL5, ZIK1P1, CYP17A1, EYS, LINC02898, FCRL2, NME7, KCTD19, BTBD7P1

Transcription factor: ZNF99 (zinc finger protein 99)
